Organism: Homo sapiens
Source: Enrichr library Rummagene kinases
Set type: gene sets mined from supplementary tables of open-access papers
Resource: https://rummagene.com/

Genes (20):
CCDC117, CDH26, CHEK2, CSTL1, DPM1, ECI2, EWSR1, EYA2, FAM217A, HSCB, MACROD2, MGAT3, NAPB, NXT1, PDGFB, PHACTR3, RHBDD3, RRBP1, SULF2, SYN3

Gene set: PMC4330252-gni-12-181-s004.pdf-122-CHEK2 CHEK2
Study: PMC4330252
